# water transmembrane transporter activity

Organism: Sus scrofa
Source: Gene Ontology annotations
Aspect: molecular function
Evidence codes: IEA electronic annotation; ISS sequence or structural similarity

Enables the transfer of water (H2O) from one side of a membrane to the other.

Genes annotated directly (5):
- AQP1 (aquaporin 1): enables, IEA; ISS
- AQP2 (aquaporin 2): enables, IEA
- SLC14A1 (solute carrier family 14 member 1): enables, IEA
- SLC4A11 (solute carrier family 4 member 11): enables, IEA
- SLC5A1 (solute carrier family 5 member 1): enables, ISS; IEA

Further genes annotated to more specific terms (7):
- AQP12 (aquaporin 12)
- AQP4 (aquaporin 4)
- AQP8 (aquaporin 8)
- AQP11 (aquaporin 11)
- AQP5 (aquaporin 5)
- MIP (major intrinsic protein of lens fiber)
- AQP3 (aquaporin 3)

Identifier: GO:0005372
Parent terms: is a transmembrane transporter activity
Child terms with annotated genes: water channel activity (9)
